# SNHG18 (small nucleolar RNA host gene 18)

Organism: Homo sapiens
Source: LncTarD

Positively regulated targets (4):
- E-cadherin: Malignant glioma, cancer progression(-); PMID 34937497
- FOSL2 (FOS like 2, AP-1 transcription factor subunit): Colorectal cancer, ceRNA(miR-339-5p), tumor growth(+);cell metastasis(+); PMID 34782005
- FOXD1 (forkhead box D1): Malignant glioma, ceRNA(MiR-338-5p), cancer progression(-); PMID 34937497
- MYC (MYC proto-oncogene, bHLH transcription factor): Cancer, cell cycle phase transition (+);cell proliferation(+);cell growth(+); PMID 34671012

Negatively regulated targets (3):
- N-cadherin: Malignant glioma, cancer progression(-); PMID 34937497
- SEMA5A (semaphorin 5A): Malignant glioma, radioresistance(+); PMID 27788958
- Vimentin: Malignant glioma, cancer progression(-); PMID 34937497
